Set: HP_HYPERTHYROIDISM
Species: Homo sapiens
Database: MSigDB 2026.2.Hs, Human Phenotype Ontology
Description: Hyperthyroidism. An abnormality of thyroid physiology characterized by excessive secretion of the thyroid hormones thyroxine (i.e., T4) and/or 3,3',5-triiodo-L-thyronine zwitterion (i.e., triiodothyronine or T3). [https://orcid.org/0000-0002-0736-9199]
Exact source: HP:0000836

Members (39):
POLG, CLCNKB, KEAP1, KCNJ2, RRM2B, JMJD1C, OSBPL2, SLC12A3, PTEN, TSHR, HLA-DRB1, RREB1, SEC24C, POLG2, BTNL2, MSTO1, PIK3CA, UFD1, CDH23, FOXP3, TBCK, TWNK, GNAS, AIRE, SLC25A4,
KCNJ18, DICER1, GABRA3, POLR3A, PTCRA, GP1BB, ARVCF, COMT, SUGCT, FBXO22, TBX1, CACNA1S, HIRA, THRB
